Organism: Mus musculus
Source: Alliance of Genome Resources curated wild-type expression (part 2 of 3)
Aspect: anatomical structure

Genes expressed here, continued:
- Gpsm2: (TS28, RNA in situ) PMID:19122831; (TS28, immunohistochemistry) PMID:19122831
- Gpx4 (glutathione peroxidase 4): (TS28, RNA in situ) PMID:15226823
- Gramd1b: (TS28, RNA in situ) PMID:15226823
- Gramd2a: (TS28, RNA in situ) PMID:15226823
- Gramd4: (TS28, RNA in situ) PMID:15226823
- Grb10 (growth factor receptor bound protein 10): (TS28, RNA in situ) PMID:15226823
- Greb1: (TS28, RNA in situ) PMID:15226823
- Gria1: (TS28, RNA in situ) PMID:9051806; (TS27, RNA in situ) PMID:9051806
- Gria2: (TS28, RNA in situ) PMID:9051806
- Gria3: (TS28, RNA in situ) PMID:9051806; (TS27, RNA in situ) PMID:9051806
- Gria4 (glutamate receptor, ionotropic, AMPA4 (alpha 4)): (TS27, RNA in situ) PMID:9051806; (TS28, RNA in situ) PMID:9051806
- Grik1: (TS28, RNA in situ) PMID:9051806
- Grik2: (TS28, RNA in situ) PMID:9051806
- Grik3: (TS28, RNA in situ) PMID:9051806; (TS27, RNA in situ) PMID:9051806
- Grik4: (TS28, RNA in situ) PMID:9051806
- Grik5: (TS28, RNA in situ) PMID:9051806; (TS28, knock-in reporter)
- Grk5: (TS28, knock-in reporter)
- Grm1: (TS28, knock-in reporter)
- Grm6: (TS28, RT-PCR) PMID:20713727
- Grm7: (TS28, knock-in reporter)
- Grm8: (TS28, RNA in situ) PMID:7722646; (TS24, RNA in situ) PMID:7722646; 1 more
- Grtp1: (TS28, RNA in situ) PMID:15226823
- Gsk3b: (TS28, knock-in reporter)
- Gsr: (TS28, RNA in situ) PMID:15226823
- Gtf2ird1: (TS28, knock-in reporter) PMID:17239664
- H3f3a: (TS28, RNA in situ) PMID:15226823
- H3f3b: (TS28, RNA in situ) PMID:15226823
- Hadh: (TS28, RNA in situ) PMID:15226823
- Hapstr1: (TS28, RNA in situ) PMID:15226823
- Hbp1: (TS28, RNA in situ) PMID:15226823; (TS26, RNA in situ) PMID:15226823; 1 more
- Hdac2: (TS26, RNA in situ) PMID:15226823; (TS28, immunohistochemistry) PMID:30179675; 1 more
- Hdac3: (TS28, immunohistochemistry) PMID:30179675
- Hdac8: (TS28, immunohistochemistry) PMID:30179675
- Hdgf: (TS28, immunohistochemistry) PMID:18570251
- Hdgfl2: (TS28, RNA in situ) PMID:15226823
- Hells: (TS27, RNA in situ) PMID:15226823; (TS28, RNA in situ) PMID:15226823
- Hes5 (hes family bHLH transcription factor 5): (TS28, RNA in situ) PMID:15226823
- Hes6: (TS27, RNA in situ) PMID:15226823; (TS28, RNA in situ) PMID:15226823; 1 more
- Hif1a: (TS27, RNA in situ) PMID:15226823; (TS26, RNA in situ) PMID:15226823; 1 more
- Higd2a: (TS28, RNA in situ) PMID:15226823
- Hip1r: (TS25, RNA in situ) PMID:24712472
- Hipk2: (TS24, RNA in situ) PMID:11798164
- Hjurp: (TS28, RNA in situ) PMID:15226823
- Hkdc1: (TS28, RNA in situ) PMID:15226823
- Hmga1: (TS24, RNA in situ) PMID:31609468; (TS28, knock-in reporter) PMID:31609468; 6 more
- Hmgb2: (TS28, RNA in situ) PMID:15226823
- Hmgb3: (TS28, RNA in situ) PMID:15226823
- Hmgn2: (TS28, immunohistochemistry) PMID:18502697; (TS28, RNA in situ) PMID:15226823
- Hmgn3: (TS28, immunohistochemistry) PMID:18502697
- Hmx1 (H6 homeobox 1): (TS28, RNA in situ) PMID:18423520; (TS26, RNA in situ) PMID:18423520
- Hnrnpul2 (heterogeneous nuclear ribonucleoprotein U-like 2): (TS27, RNA in situ) PMID:15226823; (TS28, RNA in situ) PMID:15226823; 1 more
- Hpcal1: (TS26, RNA in situ) PMID:15226823; (TS28, RNA in situ) PMID:15226823; 1 more
- Hsdl1: (TS28, RNA in situ) PMID:15226823
- Hsp90aa1: (TS28, RNA in situ) PMID:8974842
- Hsp90ab1: (TS28, RNA in situ) PMID:15226823
- Hspa8: (TS28, RNA in situ) PMID:8974842
- Hspb6: (TS28, RNA in situ) PMID:15226823
- Htra1: (TS28, RNA in situ) PMID:22407321
- Htt: (TS28, RNA in situ) PMID:8528205
- Icmt: (TS28, RNA in situ) PMID:15226823
- Id1: (TS27, RNA in situ) PMID:40398096; (TS28, RNA in situ) PMID:40398096; 1 more
- Id2: (TS27, RNA in situ) PMID:40398096; (TS28, RNA in situ) PMID:40398096; 1 more
- Id3: (TS28, RNA in situ) PMID:40398096; (TS28, RNA in situ) PMID:15226823; 1 more
- Iftap: (TS28, RNA in situ) PMID:15226823
- Igf2bp3: (TS28, RNA in situ) PMID:15226823
- Iglon5 (IgLON family member 5): (TS24, RNA in situ) PMID:34599206
- Igsf8: (TS28, RNA in situ) PMID:15226823; (TS27, RNA in situ) PMID:15226823
- Ihh: (TS28, knock-in reporter) PMID:35765931
- Il15ra: (TS27, RNA in situ) PMID:15226823; (TS28, RNA in situ) PMID:15226823
- Ilf3: (TS28, RNA in situ) PMID:15226823
- Ilk: (TS28, RNA in situ) PMID:15226823
- Ilkap: (TS28, RNA in situ) PMID:15226823
- Impg2: (TS28, RNA in situ) PMID:15226823
- Insl5: (TS28, RNA in situ) PMID:15226823; (TS27, RNA in situ) PMID:15226823
- Insm1: (TS28, immunohistochemistry) PMID:36260151
- Ints7: (TS28, RNA in situ) PMID:15226823; (TS27, RNA in situ) PMID:15226823
- Ip6k2: (TS27, RNA in situ) PMID:15226823; (TS28, RNA in situ) PMID:15226823
- Ipmk: (TS28, RNA in situ) PMID:15226823
- Ipo9: (TS28, RNA in situ) PMID:15226823; (TS26, RNA in situ) PMID:15226823
- Irf3: (TS28, RNA in situ) PMID:15226823
- Irf9: (TS28, RNA in situ) PMID:15226823
- Irx6: (TS28, knock-in reporter) PMID:23172916
- Isl1: (TS24, immunohistochemistry) PMID:31609468; (TS28, immunohistochemistry) PMID:24333658; 7 more
- Isl2: (TS26, immunohistochemistry) PMID:22411557; (TS26, immunohistochemistry) PMID:12619134
- Islr: (TS28, RNA in situ) PMID:10512678
- Islr2: (TS27, RNA in situ) PMID:15226823; (TS28, RNA in situ) PMID:15226823; 1 more
- Ism1: (TS27, immunohistochemistry) PMID:24675886; (TS28, immunohistochemistry) PMID:24675886
- Itgb5: (TS28, RNA in situ) PMID:22407321
- Jag1: (TS28, RNA in situ) PMID:24148613
- Jag2: (TS28, RNA in situ) PMID:24148613; (TS27, RNA in situ) PMID:24148613
- Jam2 (junction adhesion molecule 2): (TS28, RNA in situ) PMID:30995485
- Jpt2: (TS27, RNA in situ) PMID:15226823; (TS28, RNA in situ) PMID:15226823
- Kansl2 (KAT8 regulatory NSL complex subunit 2): (TS28, RNA in situ) PMID:15226823
- Kars1: (TS24, RNA in situ) PMID:31609468; (TS28, RNA in situ) PMID:31609468; 1 more
- Katnip: (TS28, RNA in situ) PMID:15226823; (TS27, RNA in situ) PMID:15226823
- Kbtbd11: (TS28, RNA in situ) PMID:15226823
- Kcne2: (TS28, RNA in situ) PMID:15226823
- Kcng4: (TS28, knock-in reporter) PMID:25126785; (TS28, RNA in situ) PMID:25126785
- Kcnh5: (TS28, knock-in reporter)
- Kcnip3: (TS28, RNA in situ) PMID:11161465
- Kcnj14: (TS28, RNA in situ) PMID:15226823
- Kcnk1: (TS27, RNA in situ) PMID:15226823; (TS26, RNA in situ) PMID:15226823; 1 more
- Kcnk7: (TS28, immunohistochemistry) PMID:10206991; (TS28, RNA in situ) PMID:10206991
- Kcnq3: (TS28, RNA in situ) PMID:15226823
- Kcnv2: (TS28, RNA in situ) PMID:15226823
- Kdelr1 (KDEL (Lys-Asp-Glu-Leu) endoplasmic reticulum protein retention receptor 1): (TS28, RNA in situ) PMID:15226823
- Kdm3b: (TS28, RNA in situ) PMID:15226823
- Kif15 (kinesin family member 15): (TS28, RNA in situ) PMID:15226823
- Kif5c: (TS28, RNA in situ) PMID:15226823
- Kirrel3: (TS27, immunohistochemistry) PMID:18022324; (TS25, immunohistochemistry) PMID:18022324; 2 more
- Kit: (TS28, RNA in situ) PMID:15226823
- Kitl: (TS27, RNA in situ) PMID:15226823; (TS28, RNA in situ) PMID:15226823; 1 more
- Klf13: (TS27, RNA in situ) PMID:15226823; (TS28, RNA in situ) PMID:15226823; 1 more
- Klf16: (TS28, immunohistochemistry) PMID:27402841
- Klhl18: (TS28, RNA in situ) PMID:15226823
- Kmt2a: (TS28, RNA in situ) PMID:15226823
- Kmt2b: (TS28, RNA in situ) PMID:15226823
- Kpnb1: (TS28, RNA in situ) PMID:15226823
- Krit1: (TS28, RNA in situ) PMID:16455310
- Krtcap2: (TS28, RNA in situ) PMID:15226823
- Lamb1: (TS28, RNA in situ) PMID:1725162
- Lamc3: (TS28, immunohistochemistry) PMID:22222602
- Lamp5: (TS27, RNA in situ) PMID:15226823; (TS28, RNA in situ) PMID:15226823
- Lamtor4: (TS28, RNA in situ) PMID:15226823
- Laptm4b: (TS28, RNA in situ) PMID:15226823
- Lats2: (TS28, knock-in reporter)
- Ldb1: (TS28, RNA in situ) PMID:29650591; (TS28, RNA in situ) PMID:15226823; 2 more
- Ldb2: (TS28, RNA in situ) PMID:15226823
- Leng8: (TS28, RNA in situ) PMID:15226823
- Leprot: (TS28, RNA in situ) PMID:15226823
- Lgalsl: (TS28, RNA in situ) PMID:15226823
- Lgi3: (TS28, RNA in situ) PMID:15226823
- Lhx1: (TS28, immunohistochemistry) PMID:23805044; (TS28, immunohistochemistry) PMID:21830221
- Lhx2: (TS28, immunohistochemistry) PMID:24333658; (TS28, immunohistochemistry) PMID:29361558; 2 more
- Lhx3: (TS28, knock-in reporter) PMID:29508544; (TS28, immunohistochemistry) PMID:24333658
- Lhx4: (TS28, immunohistochemistry) PMID:24333658; (TS28, RNA in situ) PMID:15226823
- Lhx6: (TS28, RNA in situ) PMID:24333658
- Lhx9: (TS28, immunohistochemistry) PMID:24333658; (TS28, RNA in situ) PMID:24333658
- Limk2: (TS28, immunohistochemistry) PMID:16399995; (TS28, RNA in situ) PMID:15226823; 2 more
- Litaf: (TS28, RNA in situ) PMID:15226823
- Lmbr1l: (TS28, knock-in reporter)
- Lmnb1: (TS28, RNA in situ) PMID:15226823
- Lmo4: (TS28, RNA in situ) PMID:15226823; (TS26, RNA in situ) PMID:15226823; 1 more
- Lpcat1: (TS28, RT-PCR) PMID:20713727; (TS28, RNA in situ) PMID:15226823
- Lpin2: (TS28, RNA in situ) PMID:15226823
- Lrig2: (TS28, RNA in situ) PMID:15226823
- Lrit2: (TS28, RNA in situ) PMID:15226823
- Lrp4: (TS26, RNA in situ) PMID:30352686
- Lrp6 (low density lipoprotein receptor-related protein 6): (TS28, RNA in situ) PMID:15226823
- Lrp8 (low density lipoprotein receptor-related protein 8, apolipoprotein e receptor): (TS27, RNA in situ) PMID:15226823; (TS26, RNA in situ) PMID:15226823; 1 more
- Lrrc41: (TS26, RNA in situ) PMID:15226823; (TS27, RNA in situ) PMID:15226823; 1 more
- Lrrc49: (TS28, RNA in situ) PMID:15226823
- Lrrc59: (TS28, RNA in situ) PMID:15226823
- Lsamp: (TS24, RNA in situ) PMID:34599206
- Lztfl1 (leucine zipper transcription factor-like 1): (TS28, RNA in situ) PMID:15226823
- Mab21l1: (TS26, RNA in situ) PMID:15226823; (TS28, RNA in situ) PMID:15226823; 1 more
- Maf1: (TS28, RNA in situ) PMID:15226823; (TS27, RNA in situ) PMID:15226823
- Map2: (TS26, RNA in situ) PMID:15226823; (TS28, RNA in situ) PMID:15226823; 1 more
- Map3k5: (TS28, RNA in situ) PMID:16400028
- Mapk1 (mitogen-activated protein kinase 1): (TS26, RNA in situ) PMID:15226823; (TS28, immunohistochemistry) PMID:21576358; 2 more
- Mapk3: (TS28, immunohistochemistry) PMID:21576358
- Mapkapk2: (TS28, knock-in reporter)
- Marcksl1: (TS28, RNA in situ) PMID:15226823; (TS27, RNA in situ) PMID:15226823; 1 more
- Mark3: (TS28, RNA in situ) PMID:15226823
- Mast1: (TS27, RNA in situ) PMID:15226823; (TS28, RNA in situ) PMID:15226823; 1 more
- Mast2 (microtubule associated serine/threonine kinase 2): (TS28, RNA in situ) PMID:15226823
- Mat2a: (TS27, RNA in situ) PMID:15226823
- Mau2: (TS28, RNA in situ) PMID:15226823
- Mbnl1: (TS28, RNA in situ) PMID:15226823
- Mbnl2: (TS28, RNA in situ) PMID:15226823
- Mcf2l: (TS27, RNA in situ) PMID:15226823; (TS26, RNA in situ) PMID:15226823; 1 more
- Mcm9: (TS26, RNA in situ) PMID:15226823; (TS28, RNA in situ) PMID:15226823; 1 more
- Mdk: (TS27, RNA in situ) PMID:30825522; (TS24, RNA in situ) PMID:30825522
- Med24: (TS28, RNA in situ) PMID:15226823
- Med28: (TS28, RNA in situ) PMID:15226823
- Mef2a: (TS28, RNA in situ) PMID:15226823
- Meg3: (TS27, RNA in situ) PMID:15226823; (TS28, RNA in situ) PMID:15226823; 1 more
- Megf10: (TS28, immunohistochemistry) PMID:22407321; (TS27, immunohistochemistry) PMID:22407321; 2 more
- Megf11 (multiple EGF-like-domains 11): (TS28, RNA in situ) PMID:22407321; (TS28, knock-in reporter) PMID:22407321
- Meis2: (TS28, immunohistochemistry) PMID:17729288; (TS25, immunohistochemistry) PMID:17729288
- Mertk: (TS28, RNA in situ) PMID:15226823
- Mest (mesoderm specific transcript): (TS28, RNA in situ) PMID:15226823
- Metrn: (TS28, RNA in situ) PMID:15085178; (TS28, RNA in situ) PMID:15226823
- Mettl9: (TS28, RNA in situ) PMID:15226823
- Mgarp: (TS28, RNA in situ) PMID:15226823
- Miat: (TS27, RNA in situ) PMID:15226823; (TS28, RNA in situ) PMID:15226823; 1 more
- Mir124-2hg: (TS28, RNA in situ) PMID:15226823; (TS27, RNA in situ) PMID:15226823
- Mir182: (TS28, RNA in situ) PMID:17597072
- Mir183: (TS28, RNA in situ) PMID:17597072
- Mir204: (TS28, RT-PCR) PMID:19933188
- Mir210: (TS28, RT-PCR) PMID:19933188
- Mir211: (TS28, RT-PCR) PMID:19933188
- Mir30b: (TS27, RNA in situ) PMID:33898453
- Mir96: (TS28, RNA in situ) PMID:17597072
- Mirc35hg: (TS28, knock-in reporter) PMID:23341629
- Mki67: (TS28, immunohistochemistry) PMID:16815098
- Mkks (McKusick-Kaufman syndrome): (TS27, knock-in reporter) PMID:16170314
- Mknk2: (TS28, RNA in situ) PMID:15226823; (TS27, RNA in situ) PMID:15226823; 1 more
- Mllt11: (TS26, knock-in reporter) PMID:36131367; (TS24, immunohistochemistry) PMID:24839873; 1 more
- Mlx: (TS28, RNA in situ) PMID:15226823
- Mmd: (TS28, RNA in situ) PMID:15226823
- Mmp15: (TS28, RNA in situ) PMID:31609468; (TS27, RNA in situ) PMID:31609468; 1 more
- Mmp16: (TS28, knock-in reporter)
- Mmp17: (TS28, knock-in reporter)
- Mms19: (TS26, RNA in situ) PMID:15226823; (TS28, RNA in situ) PMID:15226823; 1 more
- Mnt: (TS28, RNA in situ) PMID:15226823
- Mocs3: (TS28, RNA in situ) PMID:15226823
- Mogs: (TS28, RNA in situ) PMID:31609468; (TS24, RNA in situ) PMID:31609468; 2 more
- Mpc1: (TS27, RNA in situ) PMID:15226823
- Mpdu1: (TS28, RNA in situ) PMID:15226823
- Mpp1 (membrane protein, palmitoylated): (TS26, RNA in situ) PMID:17584769; (TS28, RNA in situ) PMID:17584769
- Mpp2: (TS28, RNA in situ) PMID:15226823
- Mpp4: (TS28, RNA in situ) PMID:15226823
- mt-Co3: (TS27, RNA in situ) PMID:15226823; (TS28, RNA in situ) PMID:15226823; 1 more
- Mta2: (TS28, RNA in situ) PMID:15226823
- Mtcl3: (TS27, RNA in situ) PMID:15226823; (TS26, RNA in situ) PMID:15226823; 1 more
- Mthfd2l: (TS28, RNA in situ) PMID:15226823
- Mtln: (TS28, RNA in situ) PMID:15226823
- Mtmr2 (myotubularin related protein 2): (TS28, knock-in reporter)
- Mtmr4: (TS28, RNA in situ) PMID:15226823
- Mtus1: (TS28, RNA in situ) PMID:15226823
- Mxd1: (TS26, RNA in situ) PMID:7896882
- Myc: (TS27, RNA in situ) PMID:19449303
- Mycn: (TS26, RNA in situ) PMID:15226823; (TS28, RNA in situ) PMID:15226823
- Myo1h: (TS28, RNA in situ) PMID:15226823
- Mzt1: (TS28, RNA in situ) PMID:15226823
- Naa20 (N(alpha)-acetyltransferase 20, NatB catalytic subunit): (TS28, RNA in situ) PMID:15226823
- Nalf1: (TS28, RNA in situ) PMID:15226823
- Napb: (TS28, RNA in situ) PMID:15226823
- Nat8l: (TS28, RNA in situ) PMID:15226823
- Nav3: (TS28, RNA in situ) PMID:15226823; (TS27, RNA in situ) PMID:15226823; 1 more
- Ncald: (TS28, RNA in situ) PMID:15226823
- Ncln: (TS28, RNA in situ) PMID:15226823
- Ncoa1: (TS28, RNA in situ) PMID:15226823
- Ncor1: (TS26, RNA in situ) PMID:15226823; (TS27, RNA in situ) PMID:15226823; 1 more
- Ncor2: (TS28, RNA in situ) PMID:15226823; (TS27, RNA in situ) PMID:15226823
- Ndfip1: (TS26, RNA in situ) PMID:15226823
- Ndn: (TS27, RNA in situ) PMID:15226823; (TS26, RNA in situ) PMID:15226823; 1 more
- Ndp: (TS28, RNA in situ) PMID:8789439
- Ndrg1: (TS27, RNA in situ) PMID:15226823; (TS28, RNA in situ) PMID:15226823
- Ndrg2: (TS24, RNA in situ) PMID:22143493
- Ndrg4: (TS27, RNA in situ) PMID:15226823; (TS28, RNA in situ) PMID:15226823
- Ndufs7: (TS24, RNA in situ) PMID:31609468; (TS27, RNA in situ) PMID:31609468; 2 more
- Necab2: (TS25, immunohistochemistry) PMID:11641222
- Nedd4 (neural precursor cell expressed, developmentally down-regulated 4): (TS27, RNA in situ) PMID:15226823; (TS26, RNA in situ) PMID:15226823; 1 more
- Nefl: (TS28, immunohistochemistry) PMID:10891582
- Neil3 (nei like 3 (E. coli)): (TS28, RNA in situ) PMID:15226823
- Neo1: (TS28, RNA in situ) PMID:17942375
- Nes: (TS27, RNA in situ) PMID:10842089; (TS28, RNA in situ) PMID:15226823; 1 more
- Neto1: (TS28, RNA in situ) PMID:25126785; (TS28, knock-in reporter) PMID:25126785
- Neurod1: (TS28, RNA in situ) PMID:15226823; (TS28, RNA in situ) PMID:28288836; 2 more
- Neurod4: (TS28, RNA in situ) PMID:11861467; (TS28, RNA in situ) PMID:24148613
- Neurog1: (TS27, RNA in situ) PMID:28288836
- Nfatc1: (TS28, RNA in situ) PMID:15226823
- Nfic: (TS28, RNA in situ) PMID:15226823
- Ngfr (nerve growth factor receptor (TNFR superfamily, member 16)): (TS26, RNA in situ) PMID:15226823; (TS28, RNA in situ) PMID:15226823; 1 more
- Nhlh1: (TS24, knock-in reporter) PMID:17004922; (TS28, knock-in reporter) PMID:17004922
- Nhlh2: (TS28, RNA in situ) PMID:15226823; (TS28, RNA in situ) PMID:24148613; 4 more
- Nim1k: (TS27, RNA in situ) PMID:15226823; (TS28, RNA in situ) PMID:15226823
- Nkain1: (TS27, RNA in situ) PMID:15226823; (TS28, RNA in situ) PMID:15226823; 1 more
- Nlk: (TS28, RNA in situ) PMID:15226823
- Nmnat1 (nicotinamide nucleotide adenylyltransferase 1): (TS27, RNA in situ) PMID:30166529; (TS28, RNA in situ) PMID:30166529
- Nnat (neuronatin): (TS25, RNA in situ) PMID:7556909; (TS28, RNA in situ) PMID:15226823; 3 more
- Noc2l: (TS28, RNA in situ) PMID:15226823
- Nol7: (TS28, RNA in situ) PMID:15226823
- Nop56: (TS28, RNA in situ) PMID:15226823
- Nos1 (nitric oxide synthase 1, neuronal): (TS28, immunohistochemistry) PMID:17729288
- Notch1: (TS28, RNA in situ) PMID:15226823; (TS28, RNA in situ) PMID:24148613
- Npas2 (neuronal PAS domain protein 2): (TS28, RNA in situ) PMID:15226823
- Npdc1: (TS27, RNA in situ) PMID:15226823; (TS26, RNA in situ) PMID:15226823; 1 more
- Npy: (TS28, immunohistochemistry) PMID:22407321; (TS28, RNA in situ) PMID:15226823; 1 more
- Nr2c2: (TS24, RNA in situ) PMID:9006963
- Nr2f6: (TS26, RNA in situ) PMID:15226823; (TS27, RNA in situ) PMID:15226823; 1 more
- Nr6a1: (TS28, RNA in situ) PMID:15226823
- Nrarp: (TS28, RNA in situ) PMID:15226823
- Nrep: (TS28, RNA in situ) PMID:15226823; (TS27, RNA in situ) PMID:15226823; 1 more
- Nrf1: (TS28, knock-in reporter) PMID:30333037
- Nrl: (TS27, RNA in situ) PMID:15226823; (TS28, RNA in situ) PMID:15226823
- Nrn1l: (TS28, immunohistochemistry) PMID:18265009; (TS28, RNA in situ) PMID:15226823
- Nrxn2: (TS28, RNA in situ) PMID:15226823
- Nsd1: (TS28, RNA in situ) PMID:15226823; (TS27, RNA in situ) PMID:15226823
- Ntm: (TS24, RNA in situ) PMID:34599206
- Nub1: (TS28, RNA in situ) PMID:15226823; (TS26, RNA in situ) PMID:15226823
- Nucks1: (TS28, RNA in situ) PMID:15226823
- Nudt18: (TS28, RNA in situ) PMID:15226823
- Nup98: (TS28, RNA in situ) PMID:15226823
- Nutf2: (TS28, RNA in situ) PMID:15226823
- Nxnl1: (TS28, RNA in situ) PMID:15226823
- Oc90 (otoconin 90): (TS28, RNA in situ) PMID:15226823
- Oga: (TS28, RNA in situ) PMID:15226823
- Olig2 (oligodendrocyte transcription factor 2): (TS27, immunohistochemistry) PMID:16815098; (TS28, immunohistochemistry) PMID:16815098
- Onecut1: (TS28, immunohistochemistry) PMID:21830221
- Onecut2: (TS28, immunohistochemistry) PMID:21830221
- Opa1: (TS28, immunohistochemistry) PMID:15161824
- Opa3: (TS28, immunohistochemistry) PMID:21613372
- Oprd1: (TS28, RNA in situ) PMID:15226823
- Oprm1: (TS25, RNA in situ) PMID:9502813
- Optn: (TS28, immunohistochemistry) PMID:15607428
- Osbp: (TS28, RNA in situ) PMID:15226823
- Ostc: (TS27, RNA in situ) PMID:15226823; (TS28, RNA in situ) PMID:15226823
- Otx2: (TS24, immunohistochemistry) PMID:10891582; (TS27, RNA in situ) PMID:28288836; 5 more
- Otx2os1: (TS28, RNA in situ) PMID:15703187
- Pak3: (TS28, RNA in situ) PMID:15226823; (TS26, RNA in situ) PMID:15226823; 1 more
- Pakap: (TS27, RNA in situ) PMID:15226823; (TS28, RNA in situ) PMID:15226823
- Palm: (TS28, immunohistochemistry) PMID:15969763
- Pals1: (TS27, immunohistochemistry) PMID:25636444
- Pank3: (TS26, RNA in situ) PMID:15226823; (TS28, RNA in situ) PMID:15226823
- Parp1 (poly (ADP-ribose) polymerase family, member 1): (TS28, immunohistochemistry) PMID:21705688
- Pax6: (TS28, immunohistochemistry) PMID:21576358; (TS28, immunohistochemistry) PMID:21850176; 19 more
- Pbk: (TS28, RNA in situ) PMID:15226823
- Pbx2: (TS28, RNA in situ) PMID:15226823
- Pbx3: (TS28, RNA in situ) PMID:15226823
- Pcbp3: (TS27, RNA in situ) PMID:16033648
- Pcca: (TS28, RNA in situ) PMID:15226823
- Pcdh1: (TS28, RNA in situ) PMID:18729229; (TS26, RNA in situ) PMID:18729229
- Pcdhb22: (TS28, immunohistochemistry) PMID:18279309
- Pcdhgc4: (TS28, RNA in situ) PMID:15226823
- Pcna: (TS26, immunohistochemistry) PMID:12619134; (TS28, immunohistochemistry) PMID:18265020; 1 more
- Pcnx3 (pecanex homolog 3): (TS28, RNA in situ) PMID:15226823
- Pcsk1n: (TS28, RNA in situ) PMID:15226823; (TS27, RNA in situ) PMID:15226823; 1 more
- Pdcd1: (TS28, immunohistochemistry) PMID:19420345
- Pdcd10: (TS28, RNA in situ) PMID:16455310
- Pde1b: (TS28, knock-in reporter)
- Pde4dip: (TS28, RNA in situ) PMID:15226823; (TS27, RNA in situ) PMID:15226823; 1 more
- Pdgfra: (TS28, RNA in situ) PMID:15226823
- Pdzd8: (TS28, RNA in situ) PMID:15226823
- Perp: (TS28, RNA in situ) PMID:15226823
- Pgam2: (TS28, RNA in situ) PMID:31786787
- Pgghg: (TS28, RNA in situ) PMID:15226823
- Phactr1: (TS28, RNA in situ) PMID:15226823
- Phc1: (TS27, RNA in situ) PMID:15226823; (TS28, RNA in situ) PMID:15226823; 1 more
- Phc2: (TS28, RNA in situ) PMID:15226823
- Phf24: (TS24, RNA in situ) PMID:31609468; (TS28, RNA in situ) PMID:31609468
- Phrf1: (TS28, RNA in situ) PMID:15226823
- Phtf1: (TS28, RNA in situ) PMID:15226823
- Phyhipl: (TS26, RNA in situ) PMID:15226823; (TS28, RNA in situ) PMID:15226823; 1 more
- Pias1: (TS28, RNA in situ) PMID:15226823
- Pik3c2g (phosphatidylinositol-4-phosphate 3-kinase catalytic subunit type 2 gamma): (TS28, RNA in situ) PMID:15226823
- Pik3r1: (TS28, RNA in situ) PMID:15226823
- Pik3r4: (TS28, RNA in situ) PMID:15226823
- Pik3r5: (TS28, RNA in situ) PMID:15226823
- Pip4k2c: (TS28, RNA in situ) PMID:15226823
- Pisd (phosphatidylserine decarboxylase): (TS28, RNA in situ) PMID:15226823
- Pitpnm2: (TS28, RNA in situ) PMID:15226823
- Pkd1: (TS28, RNA in situ) PMID:15226823
- Pla2g4b: (TS28, RNA in situ) PMID:15226823
- Plag1: (TS28, RNA in situ) PMID:16193498; (TS27, RNA in situ) PMID:16193498
- Plagl1: (TS28, RNA in situ) PMID:16193498
- Plagl2: (TS28, RNA in situ) PMID:16193498; (TS27, RNA in situ) PMID:16193498
- Plcd3: (TS28, RNA in situ) PMID:15226823
- Plch1: (TS27, RNA in situ) PMID:15226823
- Plec: (TS28, RNA in situ) PMID:15226823
- Plk1: (TS28, RNA in situ) PMID:15226823
- Plk5: (TS28, RNA in situ) PMID:15226823
- Plpp2: (TS27, RNA in situ) PMID:15226823; (TS28, RNA in situ) PMID:15226823
- Plpp3 (phospholipid phosphatase 3): (TS28, RNA in situ) PMID:15226823; (TS27, RNA in situ) PMID:15226823
- Plppr2: (TS28, RNA in situ) PMID:15226823
- Plxna1: (TS28, RNA in situ) PMID:11241833
- Plxna2: (TS28, RNA in situ) PMID:11241833
- Plxna3: (TS28, RNA in situ) PMID:11241833
- Plxna4: (TS27, RNA in situ) PMID:12591607
- Pmf1: (TS28, RNA in situ) PMID:15226823
- Pms2: (TS28, RNA in situ) PMID:15226823
- Pnisr: (TS28, RNA in situ) PMID:15226823
- Pnpla7: (TS28, RNA in situ) PMID:15226823
- Poldip3: (TS28, RNA in situ) PMID:15226823
- Polr2a: (TS28, RNA in situ) PMID:15226823
- Polr2f: (TS26, RNA in situ) PMID:15226823; (TS27, RNA in situ) PMID:15226823
- Polr3k: (TS28, RNA in situ) PMID:15226823
- Pou3f2: (TS28, RNA in situ) PMID:15893976; (TS28, immunohistochemistry) PMID:15893976
- Pou4f1: (TS28, RT-PCR) PMID:23805044; (TS28, immunohistochemistry) PMID:38935030
- Pou6f2: (TS28, immunohistochemistry) PMID:29370175
- Ppard: (TS28, knock-in reporter)
- Ppfia2: (TS28, immunohistochemistry) PMID:21618221
- Ppfia3: (TS28, immunohistochemistry) PMID:21618221
- Ppil1: (TS28, RNA in situ) PMID:15226823
- Ppm1f (protein phosphatase 1F (PP2C domain containing)): (TS28, knock-in reporter)
- Ppm1g (protein phosphatase 1G (formerly 2C), magnesium-dependent, gamma isoform): (TS28, knock-in reporter)
- Ppp1r10: (TS28, RNA in situ) PMID:15226823
- Ppp1r14b: (TS28, RNA in situ) PMID:15226823
- Ppp2r5a: (TS28, RNA in situ) PMID:15226823
- Ppp2r5c: (TS26, RNA in situ) PMID:15226823; (TS28, RNA in situ) PMID:15226823
- Ppp4c: (TS28, RNA in situ) PMID:15226823
- Ppp4r3a: (TS28, RNA in situ) PMID:15226823
- Prdm1: (TS27, RNA in situ) PMID:28288836
- Prdm8: (TS28, immunohistochemistry) PMID:19616129; (TS28, RNA in situ) PMID:15226823; 2 more
- Prdx2: (TS28, RNA in situ) PMID:15226823
- Prickle1: (TS28, knock-in reporter) PMID:23420014; (TS28, RNA in situ) PMID:23420014
- Prkab1: (TS28, RNA in situ) PMID:15226823
- Prkar2a: (TS26, RNA in situ) PMID:15226823; (TS28, RNA in situ) PMID:15226823
- Prkca: (TS28, immunohistochemistry) PMID:24333658; (TS28, immunohistochemistry) PMID:23714736; 7 more
- Prkcg: (TS28, immunohistochemistry) PMID:10891582; (TS28, immunohistochemistry) PMID:19616129
- Prkci: (TS28, RNA in situ) PMID:15226823
- Prkd3: (TS26, RNA in situ) PMID:15226823; (TS28, RNA in situ) PMID:15226823

Structure: retina inner nuclear layer
Identifier: EMAPA:19155
Synonyms: neural retina inner nuclear layer
Parent terms: part of retina nuclear layer
